GO term: negative regulation of interleukin-10 production
Organism: Homo sapiens
Source: Gene Ontology annotations
Aspect: biological process
Evidence codes: IDA direct assay; IEA electronic annotation; IMP mutant phenotype; ISS sequence or structural similarity; TAS traceable author statement
Any process that stops, prevents, or reduces the frequency, rate, or extent of interleukin-10 production.
Identifier: GO:0032693
Synonyms: down regulation of interleukin-10 production; down-regulation of interleukin-10 production; downregulation of interleukin-10 production; negative regulation of IL-10 production
Parent terms: is a negative regulation of cytokine production; is a regulation of interleukin-10 production
Regulates: negatively regulates interleukin-10 production

Genes annotated directly (22):
- LILRB1 (leukocyte immunoglobulin like receptor B1): involved in, IDA (occurs in dendritic cell) PMID:18094328
- MIR106A (microRNA 106a): acts upstream of, IDA (occurs in B cell) PMID:19307576; IMP (occurs in T cell) PMID:19307576 | involved in, IDA (occurs in B cell; causally upstream of negative regulation of interleukin-10 production) PMID:19307576; IMP (occurs in T cell; causally upstream of negative regulation of interleukin-10 production) PMID:19307576
- VSIR (V-set immunoregulatory receptor): involved in, IDA (occurs in T cell) PMID:24691993
- TRIB2 (tribbles pseudokinase 2): involved in, IMP PMID:18643775
- PDCD1LG2 (programmed cell death 1 ligand 2): involved in, IMP PMID:12538684
- TNFRSF21 (TNF receptor superfamily member 21): involved in, ISS; IEA
- IL12B (interleukin 12B): involved in, IMP PMID:16751425
- FOXP3 (forkhead box P3): involved in, IDA PMID:15466453
- CD274 (CD274 molecule): involved in, IMP PMID:12538684; IMP PMID:24187568
- LILRB4 (leukocyte immunoglobulin like receptor B4): involved in, IDA PMID:18420485
- IL23A (interleukin 23 subunit alpha): involved in, IMP PMID:16751425
- TYROBP (transmembrane immune signaling adaptor TYROBP): involved in, ISS (occurs in microglial cell); IEA
- BTK (Bruton tyrosine kinase): involved in, IEA
- AGER (advanced glycosylation end-product specific receptor): involved in, IDA PMID:22473704
- THBS1 (thrombospondin 1): involved in, IDA (occurs in dendritic cell) PMID:14568985
- IL23R (interleukin 23 receptor): involved in, IMP PMID:16751425
- MIR98 (microRNA 98): acts upstream of, IDA (occurs in M1 macrophage) PMID:29702181; IDA (occurs in peripheral blood mononuclear cell) PMID:31886314 | involved in, IDA (causally upstream of negative regulation of interleukin-10 production; occurs in M1 macrophage) PMID:29702181
- MIRLET7C (microRNA let-7c): acts upstream of, IDA (occurs in T cell) PMID:22835429 | involved in, IDA (causally upstream of negative regulation of interleukin-10 production; occurs in T cell) PMID:22835429
- DLL1 (delta like canonical Notch ligand 1): involved in, IMP PMID:23086448
- JAK3 (Janus kinase 3): involved in, ISS
- FCGR2B (Fc gamma receptor IIb): involved in, TAS PMID:26683154
- MIR194-1 (microRNA 194-1): acts upstream of, IDA (occurs in B cell) PMID:26147452 | involved in, IDA (causally upstream of negative regulation of interleukin-10 production; occurs in B cell) PMID:26147452
